GO term: positive regulation of dendritic spine maintenance
Species: Macaca mulatta
Database: Gene Ontology annotations
Description: Any process that activates or increases the frequency, rate or extent of dendritic spine maintenance.
Identifier: GO:1902952
Synonyms: up regulation of dendritic spine maintenance; up-regulation of dendritic spine maintenance; upregulation of dendritic spine maintenance
Parent terms: is a positive regulation of cell projection organization; is a regulation of dendritic spine maintenance
Regulates: positively regulates dendritic spine maintenance
Aspect: biological process
Evidence codes: IEA electronic annotation

Genes annotated directly (1):
- INS (insulin): involved in, IEA
